Organism: Homo sapiens
Source: BloodGen3 blood transcription modules
Method: co-expression across 16 blood transcriptome conditions

Genes (20):
CARD19, ALDOA, SH3BP5L, CTDP1, MIIP, COLGALT1, BLOC1S1, OS9, LOC642489, PIK3CD, MYADM, PKM, ARHGEF11, FMNL1, GAA, AGPAT2, RGS19, ZDHHC12, DNM2, LRPAP1

Module: M15.81
Module aggregate: A35
